Organism: Rattus norvegicus
Source: MSigDB C2, Enrichment Map gene sets
Note: members projected from human orthologs

Genes (8):
- Sp3 (Sp3 transcription factor)
- Hdac1 (histone deacetylase 1)
- Myc (MYC proto-oncogene, bHLH transcription factor)
- Tp53 (tumor protein p53)
- Sp1 (Sp1 transcription factor)
- Max (MYC associated transcriptional regulator X)
- Mzf1 (myeloid zinc finger 1)
- Wt1 (WT1 transcription factor)

Pathway: BIOCARTA_TERT_PATHWAY
